Organism: Macaca mulatta
Source: Gene Ontology annotations
Aspect: biological process
Evidence codes: IEA electronic annotation

Genes annotated directly (2):
- SLIT2 (slit guidance ligand 2): involved in, IEA
- SLIT3 (slit guidance ligand 3): involved in, IEA

Further genes annotated to more specific terms (1):
- KLF9 (KLF transcription factor 9)

GO term: response to cortisol
Any process that results in a change in state or activity of a cell or an organism (in terms of movement, secretion, enzyme production, gene expression, etc.) as a result of a cortisol stimulus. Cortisol is the major natural glucocorticoid synthesized in the zona fasciculata of the adrenal cortex; it affects the metabolism of glucose, protein, and fats and has appreciable mineralocorticoid activity. It also regulates the immune system and affects many other functions.
Identifier: GO:0051414
Synonyms: response to cortisol stimulus; response to hydrocortisone stimulus
Parent terms: is a response to glucocorticoid; is a response to alcohol; is a response to ketone
Child terms with annotated genes: cellular response to cortisol stimulus (1)
